Caaaap
Caenorhabditis elegans, WormBase anatomy annotations

embryonic cell

Identifier: WBbt:0006319
Parent terms: is a embryonic cell

Genes expressed here (5):
- ten-1 (EGF-like domain-containing protein;Teneurin-1;Tox-GHH domain-containing protein): WBPaper00041503
- lat-1 (Latrophilin-like protein 1): WBPaper00041503
- hcp-3 (Histone H3-like centromeric protein hcp-3): uncertain, WBPaper00005281
- pal-1 (Homeobox protein pal-1): WBPaper00004499
- elt-3 (Transcription factor elt-3): WBPaper00003515 | enriched, WBPaper00061340

Genes expressed here: WBPaper00040986 (8):
saeg-2, myrf-2, nfyb-1, rbm-26, ceh-21, nhr-49, elt-1, R144.3

Genes expressed here: enriched, WBPaper00061340 (299):
prx-5, cal-5, F45E1.4, idh-1, txt-5, C06E7.88, fasn-1, cpin-1, dsl-3, pdi-2, F55C9.3, T27D12.6, R05D3.9, mlt-2, Y105C5B.9, mlt-8, ZK632.4, sym-1, C35E7.10, F31C3.6, chpf-2, nhr-208, D1014.2, F15B9.8, K01A2.5,
nhx-1, C06C3.4, cyp-13B1, srm-1, alh-9, F41E6.5, C17C3.1, Y15E3A.4, Y77E11A.23, F11E6.4, C31C9.7, C49F5.13, F32H5.3, ttc-36, C24B5.4, acs-5, T24C12.3, lips-10, pgph-3, T04F3.1, F45D3.4, F46F11.7, F16B4.4, acn-1, hecw-1,
fbxa-46, ZK380.5, mlt-11, txdc-12.1, rhy-1, lfe-2, C27D8.2, W10C8.5, gpdh-2, Y9C9A.5, Y47G6A.21, C29E4.15, B0410.3, cbl-1, B0205.4, grsp-3, srb-19, fkb-3, acox-1.1, fbn-1, dbd-2, sma-1, dhs-4, C26F1.1, gtnt-2,
cki-2, D2023.1, B0365.9, C44C1.1, T22B7.3, sqrd-1, cysl-2, dhp-1, Y62E10A.19, C27D8.3, Y41D4B.6, Y55B1BL.1, Y22D7AL.9, let-653, ins-34, T25B9.1, aldo-2, phdh-1, amdh-1, col-43, rhr-2, pcbd-1, H40L08.2, igdb-3, ugt-61,
sqt-3, Y23H5B.8, E04F6.6, R08E5.1, nhr-62, nhx-3, hxk-1, dpy-11, dhs-27, ptr-1, F45D3.3, sri-40, pmp-2, C05C8.7, ptr-25, nhr-178, cima-1, dhs-8, aco-1, nnt-1, K10D3.6, vab-19, pgph-2, maoc-1, C44E12.1,
nhr-14, mtre-1, K02E10.4, T01D1.8, nsph-1.2, ZC449.2, far-5, F59C6.16, F59D6.1, nekl-2, nhr-43, acsd-1, F53B3.5, tatn-1, slc-25A29, ptr-23, T19B10.5, nac-2, cyn-6, cyp-29A4, dcar-1, ras-2, alh-10, ahcy-1, dpy-14,
qdpr-1, odc-1, nhr-57, rml-5, clec-1, cht-1, kynu-1, F41C3.2, gst-20, ttr-2, nit-1, D1005.2, nlp-29, cyp-34A1, Y110A2AL.4, B0393.5, rips-1, cpg-20, hgo-1, sams-1, nhr-147, tbx-8, haao-1, tdo-2, dsl-6,
col-176, ZK1307.1, ugt-60, nab-1, ttr-3, ZK185.3, dpy-2, cpg-24, cyp-13A10, nhr-97, mfsc-1, hpd-1, wrt-10, F45E10.2, let-4, upp-1, F48F7.3, srlf-1, F11E6.9, fbxa-42, T19C4.1, nlp-33, C26B9.3, gpdh-1, R11F4.1,
Y45F10B.59, Y37A1A.2, Y54E5A.8, taap-1, ugt-58, col-76, C48E7.1, F37C4.4, aass-1, clec-196, gmap-1, ifa-3, hch-1, dhs-28, F58H10.1, dct-6, dpy-3, sru-20, VC5.2, mab-21, ttr-18, rml-3, col-121, dhs-21, dpy-7,
ZK669.2, gst-42, nlp-31, ven-1, rmd-2, dpy-17, C31H2.4, cpg-8, Y58A7A.2, lact-5, Y102A11A.5, Y71F9B.9, noah-2, best-3, pyk-2, acbp-3, sre-16, pah-1, C15A11.7, Y38H8A.1, cyp-13B2, ZK550.6, ceeh-1, C51E3.6, pmt-2,
T09A5.4, fah-1, rml-4, nac-1, Y37E3.30, R148.5, argn-1, F37A4.4, C47E12.13, C39D10.8, dmsr-13, F55C9.5, mlt-3, cutl-2, F57B9.1, lam-3, ttr-20, F46G11.6, K09G1.1, gst-19, txdc-12.2, aagr-4, ddx-19, noah-1, frpr-7,
spe-27, H41C03.1, bus-18, lrp-1, F32H2.6, far-3, chw-1, dpy-10, Y57G11C.31, mca-1, cat-4, T14B4.5, cest-24, gtnt-51, F41E7.2, R01H10.4, swm-1, F11A5.9, pmt-1, tag-10, ZK402.3, gly-6, T28C6.8, Y54E10A.17
